# PGM5-AS1 (PGM5 antisense RNA 1)

Organism: Homo sapiens
Source: LncTarD

Positively regulated targets (2):
- PTEN (phosphatase and tensin homolog): Oesophageal squamous cell carcinoma, ceRNA(miR-466), cell proliferation(+);cell migration(+);cell invasion(+);tumor growth(+); PMID 31185143
- SMAD4 (SMAD family member 4): Colorectal cancer, ceRNA(miR-100-5p), cell proliferation(+);cell invasion(+);cell migration(+); PMID 32767323
